Organism: Homo sapiens
Source: UniBind robust binding sites (part 5 of 8)
Method: ChIP-seq peaks with a well-placed motif match, within 1000 bases of a transcription start site; from most of the collection's experiments

Genes with a site, most supported first, continued:
CRY1, ABTB3, SELPLG, ACACB, MVK, MMAB, PPTC7, RASAL1, DDX54, RITA1, DRC10, TPCN1, PLBD2, AC079384.1, ENSG00000290033, TESC, ENSG00000258285, FBXO21, ENSG00000256311, COQ5, CABP1, CABP1-DT, ENSG00000286493, HNF1A-AS1, OASL2P,
LOC124903037, TMEM120B, LINC01089, ZCCHC8, AC127002.2, PITPNM2, CCDC92, ZNF664, ENSG00000274874, LINC00939, LINC02826, LINC02372, LOC105370061, AC079949.1, AC079949.5, LINC02418, ENSG00000256151, ENSG00000279283, NOC4L, DDX51, AC138466.1, LINC02361, LATS2, SAP18, LOC124900339,
SKA3, MRPL57, FGF9, ENSG00000289860, LINC00540, LINC00327, TNFRSF19, MTMR6, RASL11A, LINC00543, ENSG00000261485, LINC00426, ENSG00000289302, N4BP2L1, LHFPL6, ELF1, WBP4, KBTBD7, AL512506.1, SMIM2-AS1, ENSG00000289852, SERP2, LCP1, LPAR6, AL161421.1,
EBPL, SPRYD7, DLEU2, AL137060.3, ENSG00000176124, INTS6, RPS4XP16, THSD1, LINC00355, KLF12, KCTD12, LINC01038, ENSG00000232885, GPR180, ABCC4, DNAJC3, DNAJC3-DT, AL353581.1, ENSG00000286334, ENSG00000271625, IPO5, ENSG00000285448, CLYBL, TMTC4, ENSG00000289594,
ENSG00000236053, COL4A2-AS1, PRECSIT, ARHGEF7-AS2, TTC5, AL356019.1, RNASE6, NDRG2, ZNF219, TMEM253, TRAV14DV4, TRAV9-2, AJUBA, ENSG00000258457, ENSG00000259132, C14orf93, CDH24, LOC105370705, IRF9, DHRS1, NOP9, LTB4R, COCH, ARHGAP5, ENSG00000258655,
RNU6-8, SPTSSA, NFKBIA, MIA2, MIA2-AS1, DNAAF2, KLHDC1, SAV1, ENSG00000289866, PYGL, FRMD6, AL365295.1, AL163953.1, CDKN3, CNIH1, SAMD4A, KTN1, KTN1-AS1, NAA30, TOMM20L, ENSG00000258658, DAAM1, LRRC9, AL133299.1, HIF1A,
ENSG00000258777, SYNE2, PLEKHG3, SPTB, FNTB, MAX, GPHN, VTI1B, AL133313.1, SUSD6, LOC646548, RBM25, ENSG00000258813, ALDH6A1, LIN52, NPC2, ISCA2, AC013451.2, YLPM1, TMEM63C, GALC, PTPN21, AL162171.1, RPS6KA5, CPSF2,
NDUFB1, CHGA, IFI27L2, SERPINA11, SERPINA5, VRK1, CCDC85C, MIR151B, YY1, SLC25A29, LINC02285, LOC124903386, LINC00239, WDR20, ZNF839, ENSG00000289862, TRAF3, MIR4710, ADSS1, AL583722.2, ZBTB42, CDCA4, CRIP2, NPAP1, ENSG00000271616,
ENSG00000291258, KATNBL1, RASGRP1, THBS1, BMF, PLCB2, DISP2, ENSG00000289148, DNAJC17, ZFYVE19, SPINT1, SPINT1-AS1, OIP5-AS1, MGA, PLA2G4F, ENSG00000260282, EIF3J-DT, EIF3J, AC051619.7, SLC12A1, CTXN2, ENSG00000259235, ATP8B4, DMXL2, TMOD2,
ENSG00000259709, MYO5C, MYO5A, ALDH1A2, AC018904.2, RNF111, VPS13C, ENSG00000259251, ENSG00000259370, OAZ2, SMAD3-AS1, CLN6, ENSG00000260007, CORO2B, ENSG00000259286, GLCE, ENSG00000245750, ENSG00000259215, PARP6, NEO1, CD276, LOXL1-AS1, STRA6, AC090826.2, SEMA7A,
LOC124900366, ENSG00000260103, AC012435.3, MIR4513, FAM219B, COX5A, PRMT2IP, PTPN9, HYKK, RASGRF1-AS1, ARNT2-AS3, WHAMM, ENSG00000259404, ENSG00000259609, ENSG00000291062, ZNF592, ENSG00000286505, PDE8A, MFGE8, ENSG00000259699, MIR9-3, TICRR, MESP1, IDH2, ENSG00000259685,
TTLL13, ENSG00000261147, AC021422.1, RGMA, MCTP2, ENSG00000289464, FAM169BP, CHSY1, NHLRC4, ENSG00000279441, METRN, AC009041.1, UNKL, MLST8, AC009065.7, CCNF, LOC124900372, NLRC3, GLIS2, VASN, ROGDI, GLYR1, SEC14L5, EEF2KMT, ABAT,
AC012178.1, AC010333.3, CPPED1, TMC5, THUMPD1, CRYM, RRN3P1, ENSG00000260395, CDR2, CDR2-DT, IL21R, SULT1A2, SULT1A1, KCTD13, ENSG00000247735, TMEM219, TBX6, CORO1A, ENSG00000261416, ITGAL, CTF1, VKORC1, ENSG00000255439, PYCARD, RARRES2P6,
AC018558.1, ENSG00000269622, BRD7, AC007493.2, NKD1, CYLD, CYLD-AS1, MIR3181, BBS2, MT1X, ENSG00000259827, NUP93, NUP93-DT, HERPUD1, DOK4, CCDC102A, ENSG00000288753, MMP15, LOC105371296, AC044802.2, NOL3, FHOD1, PLEKHG4, AC009061.1, CARMIL2,
ENSG00000289991, DPEP2, LOC100420066, NOB1, ST3GAL2, TAT-AS1, ZFHX3, HCCAT5, GLG1, ZNRF1, BCAR1, ENSG00000291051, LINC02125, ENSG00000260479, CMIP, HSD17B2, AC009063.1, ADAD2, ENSG00000261471, COTL1, KLHL36, MIR5093, AC018695.6, ENSG00000260498, AC126696.1,
ZFPM1, SNAI3, PIEZO1, CDT1, CBFA2T3, ENSG00000256982, FANCA, TCF25, TUBB3, AC092143.2, LIAT1, LOC105371430, AC015853.2, GLOD4, MRM3, LOC101927727, MIR22HG, RPA1, SMYD4, SMG6, SRR, PAFAH1B1, RAP1GAP2-AS1, EMC6, TAX1BP3,
P2RX5, P2RX5-TAX1BP3, ANKFY1, UBE2G1, CXCL16, ENO3, SMIM48, NLRP1, WSCD1, MIR497, MIR195, ENSG00000267532, ENSG00000279812, SLC2A4, YBX2, ACAP1, TNK1, NLGN2, TMEM256, ENSG00000262481, SENP3, SHBG, SAT2, DNAH2, CHD3,
ENSG00000288993, ENSG00000289984, RNF222, NDEL1, MYH10, CCDC42, GAS7, AC005323.2, MYHAS, AC005277.2, AC005303.1, ENSG00000251537, AC005324.5, ZNF286A, ENSG00000255104, AC093484.4, SNORD49A, FLCN, ENSG00000264187, RASD1, SHMT1, FOXO3B, ZNF286B, ALDH3A2, ALDH3A1,
CCDC144NL, NATD1, ENSG00000264970, MIR4522, LINC03146, VTN, UNC119, TLCD1, ERAL1, LOC101927018, TAOK1, MIR4523, AC104984.1, BLMH, ENSG00000290928, RNF135, MYO1D, MYO1D-DT, CCL2, NLE1, AC022706.1, SLFN12, ENSG00000275613, ENSG00000279119, LASP1NB,
IKZF3, GSDMA, CASC3, KRT12, KRT36, ENSG00000278954, JUP, KLHL11, ACLY, AC099811.5, PLEKHH3, RND2, TMEM106A, LINC00910, RNU2-4P, ENSG00000288909, ENSG00000288877, RUNDC3A, FMNL1, ENSG00000267121, MAP3K14, ENSG00000261575, ENSG00000291018, ITGB3, ENSG00000259753,
ENSG00000263293, EFCAB13, KPNB1-DT, TBX21, AC018521.3, PNPO, ENSG00000234494, ENSG00000244649, LINC03057, ABI3, GNGT2, ZNF652, ZNF652-AS1, PHB1, ENSG00000229944, NGFR, SLC35B1, AC015795.1, PDK2, AC002401.4, AC005921.2, ANKRD40CL, MIR8059, MMD, AKAP1,
AKAP1-DT, MPO, TSPOAP1, LOC124904154, RNU1-108P, GDPD1, YPEL2, RNFT1, RNFT1-DT, BRIP1, ENSG00000279713, AC005972.3, MAP3K3, MILR1, ENSG00000271779, ARHGAP27P1-BPTFP1-KPNA2P3, MIR6080, RGS9, CEP112, PITPNC1, RPL17P41, ENSG00000237854, LOC124904048, ENSG00000291214, ABCA5,
MAP2K6, ENSG00000230258, GPRC5C, RAB37, HID1, CDR2L, JPT1, NUP85, ENSG00000228007, MGAT5B, AC021683.5, ENSG00000289922, TIMP2, LGALS3BP, C1QTNF1, C1QTNF1-AS1, ENGASE, LINC01979, EIF4A3, ENSG00000279259, CHMP6, ENSG00000185168, AC110285.5, BAHCC1, ENSG00000279692,
MILIP, AC124283.1, FN3K, METRNL, ENSG00000266575, LPIN2, DLGAP1-AS6, DLGAP1-AS5, LINC00668, MTCL1, TWSG1, TWSG1-DT, AP001033.3, PPP4R1, ENSG00000263627, IMPA2, ANKRD20A5P, CYP4F35P, ABHD3, RBBP8, AC090912.1, MIR4741, LAMA3, PSMA8, KCTD1,
CDH2, DSG2, RNF125, ENSG00000263917, MAPRE2, AC011815.2, TPGS2, KIAA1328, ENSG00000267228, IER3IP1, MIR4527HG, ZBTB7C, SMAD7, ACAA2, SCARNA17, ENSG00000267322, ENSG00000252139, AC090340.1, ONECUT2, PMAIP1, BCL2, ENSG00000264116, ENSG00000267287, TXNL4A, RBFA,
AC090360.1, AZU1, ARHGAP45, ENSG00000267736, STK11, CBARP, RPS15P9, AC027307.3, PCSK4, REEP6, AC005256.1, ATP8B3, MOB3A, IZUMO4, OAZ1, ENSG00000273734, PEAK3, LINC01775, GADD45B, ZNF555, ZNF77, DOHH, HMG20B, AC004637.1, PIP5K1C,
MATK, ENSG00000289254, PIAS4, ZBTB7A, EBI3, TMIGD2, FSD1, MYDGF, ENSG00000290068, FUT6, VAV1, MCEMP1, TRAPPC5, FBN3, KANK3, ZNF426, ZNF426-DT, ENSG00000291231, PIN1, PIN1-DT, OLFM2, ANGPTL6, DOCK6, ZNF440, ZNF563,
TNPO2, GET3, AC018761.3, MAST1, RTBDN, GCDH, SYCE2, NFIX, MRI1, LOC124904642, WIZ, AC010463.3, ANO8, GTPBP3, BST2, BISPR, COLGALT1, B3GNT3, JAK3, IL12RB1, JUND, ELL, UPF1, GDF1, CERS1,
SLC25A42, TM6SF2, ENSG00000267629, GMIP, ZNF737, LOC105372321, AC123912.1, ERVE-5, PEPD, ENSG00000269811, ENSG00000279971, AC002511.1, DMKN, GAPDHS, ETV2, NPHS1, ZNF540, ZNF571, DPF1, SPINT2, YIF1B, CAPN12, AC104534.1, FBXO17, AC011455.6,
EID2B, AC011500.3, AC118344.1, SERTAD3-AS1, AC243960.1, POU2F2, ENSG00000254887, ZNF526, ERF, ENSG00000268643, XRCC1, PINLYP, L34079.3, SMG9, PVR, BCL3, RELB, ZNF296, NKPD1, EXOC3L2, ERCC2, ENSG00000267395, CCDC8, ENSG00000279161, SAE1,
BBC3, INAFM1, SELENOW, AC011466.1, SACK1E, MAMSTR, FUT1, NUCB1-AS1, SNRNP70, HRC, TEAD2, DKKL1, FLT3LG, ENSG00000273189, FCGRT, RCN3, SCAF1, IL4I1, ATF5, NUP62, ENSG00000287001, POLD1, TMEM277P, KLK10, SIGLEC17P,
AC008750.5, SPACA6, ZNF600, ZNF702P, ZNF415, MIR520G, MIR517B, LENG9, NCR1, EPS8L1, TNNI3, ENSG00000267110, ENSG00000279063, SSC5D, AURKC, UBE2M, FAM110C, SH3YL1, ACP1, TMEM18, TMEM18-DT, ENSG00000290112, COLEC11, ENSG00000289136, ENSG00000236790,
AC092617.1, ID2, IAH1, ENSG00000270488, GREB1, AC012456.2, RN7SKP168, VSNL1, KCNS3, TTC32, ENSG00000271991, TDRD15, LOC100507562, AC012506.2, ENSG00000235497, EFR3B, HADHA, HADHB, CENPA, FOSL2, LCLAT1, DPY30, ENSG00000288937, RASGRP3, ENSG00000228262,
EIF2AK2, PIRAT1, CDKL4, COX7A2L, MTA3, ZFP36L2, PLEKHH2, LRPPRC, ENSG00000288707, LINC01833, ENSG00000274547, ENSG00000276048, RPL36AP14, LINC02583, LOC124906002, ENSG00000284608, ENSG00000273269, CHAC2, AC092839.2, SPTBN1, VRK2, AC068193.1, BCL11A, ENSG00000212978, DEMA1,
ENSG00000289247, VPS54, LINC00309, SLC1A4, LINC01812, PNO1, DNAAF10, PPP3R1-AS1, FIGLA, LINC01143, PAIP2B, ENSG00000289615, SFXN5, RAB11FIP5, AC010913.1, FBXO41, EGR4, DGUOK-AS1, MTHFD2, WBP1, AC005041.3, DQX1, ENSG00000200488, TMSB10, GGCX,
VAMP5, ENSG00000213355, KCNIP3, ADRA2B, ZAP70, RNF149, MIR5696, IL18RAP, POU3F3, AC018730.1, LINC01159, TGFBRAP1, LINC02946, UXS1, ST6GAL2, RANBP2, MTLN, ANAPC1, ENSG00000278962, ENSG00000237753, SLC20A1, RABL2A, RPL23AP7, ENSG00000224967, ENSG00000226856,
EN1, PTPN4, AC023347.1, ENSG00000290113, MAP3K2, LIMS2, NOC2LP1, ARHGEF4, ARHGEF4-AS1, SMPD4BP, MZT2A, RAB3GAP1, HNMT, QTMAN, ENSG00000232606, ENSG00000287115, RBM43, RPRM, BAZ2B, CD302, AC009961.4, MIR4785, CYBRD1, SLC25A12, DLX1,
DLX2, DLX2-DT, ITGA6, MAP3K20, WIPF1, PRKRA, PJVK, FKBP7, NCKAP1, ZSWIM2, ENSG00000224063, ENSG00000226553, CALCRL, TFPI, GULP1, RNU6-169P, SATB2, CASP10, ALS2, AC080075.1, KANSL1L, AC006994.2, BARD1, SNHG31, MREG,
MARCHF4, TMBIM1, NHEJ1, ZFAND2B, TUBA4A, TUBA4B, DNPEP-AS1, SPEG, AC053503.5, LOC105373888, ENSG00000231802, ACSL3, WDFY1, ENSG00000286239, FAM124B, COL4A4, COL4A3, ENSG00000279964, AC009407.1, AC017104.6, ENSG00000289018, PDE6D, ENSG00000237126, DGKD, MSL3P1,
AC112721.2, MLPH, ENSG00000289261, RAB17, RAB17-DT, ILKAP, NDUFA10, RNPEPL1, DEFB129, SOX12, SRXN1, SLC52A3, SIRPB3P, EBF4, LINC01730, AP5S1, LINC01433, CHGB, FERMT1, SYNCRIPP1, PLCB4, SNAP25-AS1, AL050403.2, ENSG00000243810, KIZ,
RPS15AP1, NKX2-2, THBD, ACSS1, VSX1, ENTPD6, ABHD12, GINS1, NANP, ZNF337-AS1, ZNF337, ENSG00000226465, FRG1BP, ENSG00000277112, ENSG00000290900, RNA5SP528, ENSG00000289875, ID1, POFUT1, PLAGL2, LOC101929698, AL133343.1, DNMT3B, ACTL10, NECAB3,
AL121906.1, PXMP4, PIGU, ACSS2, ENSG00000289872, DSN1, SNORA71E, SACK1D, HNF4A-AS1, KCNK15, AL118522.1, UBE2C, ENSG00000289895, PREX1, ENSG00000283529, ENSG00000290421, SNAI1, PEDS1-UBE2V1, PEDS1, LINC01524, ENSG00000241721, PFDN4, MIMS2, CASS4, AL157414.1,
RAB22A, PPP1R3D, LOC105376995, RPL7P3, SLCO4A1, AL357033.1, OGFR, AL117379.1, ENSG00000225978, HAR1B, ENSG00000274915, MIR124-3, DNAJC5, UCKL1, ZNF512B, MYT1, PCMTD2, LOC102724023, SAMSN1, AJ009632.2, MIR99AHG, AP001172.2, ADAMTS1, ENSG00000156273, ENSG00000232118,
GRIK1-AS3, SOD1, ENSG00000234509, ENSG00000237138, PAXBP1, EPCIP-AS1, IFNAR2, IFNAR1, ENSG00000289238, TMEM50B, ENSG00000249209, ENSG00000234008, RNU6-992P, CBR3-AS1, DOP1B, SIM2, LCA5L, SH3BGR, MX2, ENSG00000227702, C2CD2, ABCG1, UBASH3A, AP001625.2, NDUFV3,
CSTB, ENSG00000182912, ITGB2, ITGB2-AS1, ENSG00000205424, SPATC1L, ENSG00000228404, DIP2A, ENSG00000289421, PRMT2, HDHD5, HDHD5-AS1, ADA2, CECR2, MICAL3, USP18, GP1BB, TBX1, ARVCF, SCARF2, LRRC74B, ENSG00000206145, ENSG00000290799, TMEM191C, CCDC116,
LOC107985532, MIR301B, ENSG00000284630, YPEL1, ENSG00000289564, LOC124905170, RSPH14, RAB36, CABIN1, ADORA2A, Z99916.1, ASPHD2, HPS4, CRYBB1, ENSG00000226912, LINC02554, ENSG00000289489, ZNRF3-AS1, LOC102723305, NF2, RNF215, ENSG00000249590, SMTN, YWHAH-AS1, AL008719.1,
RFPL2, SLC5A4-AS1, ISX, TOM1, AL008635.1, Z82244.2, ENSG00000288777, LL22NC01-81G9.3, MPST, ENSG00000231467, IL2RB, CYTH4, SH3BP1, ENSG00000285304, POLR2F-AS1, MAFF, GTPBP1, TMA7B, SACK1F, NDUFA6-DT, LINC01315, RRP7A, CYB5R3, PARVB, PRR5,
LOC124905134, NHIP, BX539320.1, MAPK12, ADM2, MIOX, ENSG00000251322, ENSG00000144455, MIR4790, TTLL3, IL17RE, PRRT3-AS1, AC022007.1, TSEN2, MKRN2, IQSEC1, FGD5P1, PLCL2, ENSG00000236380, NR1D2, THRB, ENSG00000228791, ENSG00000265028, ENSG00000272554, TOP2B,
ENSG00000272282, OSBPL10, ZNF860, CMTM8, AC097639.1, CLASP2, ARPP21, AC097359.3, CSRNP1, CX3CR1, CTNNB1, ZBTB47, ENSG00000230084, HHATL, KRABD1-AS1, ABHD5, KIAA1143, KIF15, ZDHHC3, CCR1, VPS26BP1, PFKFB4, UCN2, PRKAR2A, PRKAR2A-AS1,
P4HTM, LOC124909376, ENSG00000290315, GMPPB, MST1R, AC105935.1, HYAL3, NAA80, AC096920.1, PCBP4, ENSG00000285685, DUSP7, ALAS1, ENSG00000280003, NISCH, ITIH1, PRKCD, TKT, ABHD6, PDHB, CEP15, ADAMTS9-AS2, AC112219.2, AC104435.2, FAM86DP,
LINC02018, LINC00960, LINC00506, CHMP2B, MIR4795, ENSG00000234629, LINC00879, ENSG00000184220, NIT2, ADGRG7, NXPE3, NFKBIZ, LINC01990, IFT57, PHLDB2, AC117509.1, TIGIT, LOC124909412, PLA1A, KPNA1, LOC107984000, SEC22A, SNX4, ZXDC, CHCHD6,
TPRA1, ACAD9-DT, ACAD9, H1-10, TMCC1, SLC35G2, DZIP1L, ESYT3, PXYLP1, ENSG00000249540, TFDP2, PLSCR4, HLTF, HLTF-AS1, AC093001.2, ENSG00000289086, AADACP1, ENSG00000242151, LINC00881, SLC66A1LP, RSRC1, LXN, AC092943.2, C3orf80, IL12A-AS1,
MECOM, GPR160, PHC3, TMEM212, FNDC3B, KCNMB3, ACTL6A, KLHL24, ABCF3, FAM131A, EHHADH, MIR5588, NMRAL2P, LPP, LPP-AS2, IL1RAP, MB21D2, LINC02028, ENSG00000232874, ENSG00000289385, HES1, ENSG00000224614, ENSG00000289747, LINC00885, ENSG00000289219,
UBXN7, NAA50P2, PIGX, CEP19, MELTF-AS1, DLG1-AS1, ENSG00000251535, NEUID, PCGF3, ENSG00000273179, NSD2, ZFYVE28, LRPAP1, NSG1, AC113615.1, PPP2R2C, MRFAP1, MRFAP1L2, LINC02482, MRFAP1L1, AC097382.3, TADA2B, CFAP184, RNA5SP155, QDPR,
ENSG00000289201, CCDC149, RBPJ, STIM2, STIM2-AS1, RELL1, TMEM156, LIAS, RPL9, UBE2K, PDS5A, MIR4802, NIPAL1, CNGA1, TXK, DCUN1D4, AC104066.4, SRD5A3, ENSG00000288695, ENSG00000272969, ENAM-AS1, DCK, ADAMTS3, EREG, SOWAHB,
LOC101928893, GK2, ENSG00000284516, TMEM150C, COQ2, HPSE, MAPK10, C4orf36, ENSG00000284968, NUDT9, ABCG2, FAM13A, AC097520.2, RAP1GDS1, ENSG00000214559, ENSG00000289532, TSPAN5, ENSG00000260641, METAP1, PPP3CA, ENSG00000224207, PPA2, ENSG00000249264, LEF1, ETNPPL,
RNF14P2, TIFA, ANK2, CAMK2D, SNHG8, SNORA24, SEC24D, AC053545.1, ENSG00000251526, ANKRD50, LARP1B, PGRMC2, AC093916.1, PES1P1, AC015631.1, NDUFC1, NAA15, RAB33B, RAB33B-AS1, ENSG00000201533, ENSG00000290022, ENSG00000245112, ANAPC10, ABCE1, ENSG00000285713,
LSM6, AC097372.1, NR3C2, SH3D19, LINC02273, FHDC1, ENSG00000287642, FNIP2, NAF1, SMIM31, TRIM61, DDX60, HMGB2, ENSG00000288728, HPGD, ENSG00000251584, LOC100419741, GLRA3, ENSG00000283355, ACSL1, ENSG00000286256, UFSP2, CFAP96, RNU6-1055P, F11-AS1,
LINC02434, ENSG00000249378, ENSG00000289879, SLC9A3-OT1, ENSG00000225138, ENSG00000279908, LOC124901165, AC126768.3, LINC02236, ENSG00000250247, LOC646012, LINC02218, AC008825.1, ENSG00000259786, ENSG00000270495, ENSG00000250984, LOC124900637, PRLR, IL7R, NADK2, CPLANE1, CPLANE1-AS1, LIFR, LIFR-AS1, MIR3650,
TTC33, AC008875.1, ENSG00000278487, PAIP1, EMB, MOCS2, MOCS2-DT, NDUFS4, ENSG00000249069, CCNO, CCNO-DT, DHX29, PLPP1, ANKRD55-AS1, MAP3K1, GPBP1, ENSG00000289152, PDE4D-AS1, ELOVL7, DIMT1, LRRC70, NLN, SGTB, ENSG00000269961, MAST4,
ENSG00000229666, MARVELD2, ARHGEF28, ENSG00000289639, CERT1, POLK, F2RL1, ENSG00000289924, S100Z, JMY, FAM151B, FAM151B-DT, MEF2C, MEF2C-AS1, GPR150, GGCTP1, ELL2, ENSG00000251553, RGMB, RGMB-AS1, PAM, MACIR, STARD4, EPB41L4A-AS3, REEP5,
SEMA6A, SEMA6A-AS2, HSD17B4, SNX2, ENSG00000242814, LINC02240, ENSG00000248752, MARCHF3, FBN2, SLC27A6, ACSL6, SLC22A4, SEPTIN8, C5orf15, ENSG00000275646, NPY6R, BRD8, KIF20A, CDC23, KDM3B, CTNNA1, CTNNA1-AS1, SIL1, CXXC5-AS1, ZMAT2,
VTRNA1-2, PCDHA7, PCDHA8, PCDHA13, ENSG00000278901, PCDHB9, PCDHGB2, RELL2, HDAC3, PCDH1, ENSG00000249881, TCERG1, ADRB2, SH3TC2, SH3TC2-DT, ABLIM3, AFAP1L1, PPARGC1B, ANXA6, AC008641.1, SPARC, ATOX1, CNOT8, AC008676.1, LSM11,
RNF145, ENSG00000249738, PWWP2A, ZBED8, HMMR, NUDCD2, FBLL1, DOCK2, LCP2, FGF18, STC2, BOD1, NIFKP2, CEP192P1, AC139493.2, KIAA1191, CDHR2, TSPAN17, NSD1, MXD3, DBN1, ENSG00000279821, DOK3, HNRNPAB, ZNF879,
ZNF354C, FLT4, TRIM7, AC008443.4, LINC01600, LINC02521, LINC01011, NQO2, NQO2-AS1, ENSG00000288840, ECI2, ECI2-DT, AL136309.4, EEF1E1, ENSG00000265818, AL138885.2, AL138885.3, SYCP2L, ERVFRD-1, NEDD9, CAP2, ENSG00000218976, LNC-LBCS, MBOAT1, ENSG00000227803,
AL031767.1, DCDC2, CMAHP, H4C1, H3C2, H2BC5, H2BC6, ENSG00000283064, H2BC9, H3C7, H3C9P, LOC101928743, BTN3A2, BTN2A1, ENSG00000290055, BTN1A1, LOC105374988, GUSBP2, AL021918.3, H2BC13, ENSG00000217862, H4C12, H2BC15, H2AC15, H2BC17,
H2AC17, ENSG00000217539, GPX5, POLR1H, POLR1HASP, ENSG00000278773, GTF2H4, ENSG00000288473, LST1, HSPA1B, ENSG00000289829, SNORD48, SNHG32, C2, RNF5, LINC03219, ENSG00000289559, RNY4P10, TAPBP, NUDT3, DEF6, LHFPL5, SRPK1, MAPK14, RAB44,
PI16, PIM1, CMTR1, LINC01276, PRICKLE4, TRERF1, DLK2, VEGFA, SLC29A1, DRC5, TDRD6, TDRD6-AS1, CD2AP, ENSG00000270761, ADGRF4, PGK2, LOC101927020, ENSG00000225613, GSTA4, RN7SK, PTP4A1, AL135905.1, LOC128125822, ENSG00000227706, AL713998.4,
ENSG00000230910, LOC127898563, SDHAF4, B3GAT2, ENSG00000290002, SLC17A5, PHIP, AL356776.2, TENT5A, TPBG, ENSG00000286875, ZNF292, PNRC1, PNRC1-DT, CASP8AP2, MANEA, MANEA-DT, ASCC3, ENSG00000260000, POPDC3, ENSG00000286084, QRSL1, ENSG00000279398, Z95118.2, ENSG00000286691,
MROCKI, LINC02880, RWDD1, ENSG00000289304, KPNA5, DCBLD1, MAN1A1, AL078600.1, RNF217, RNF217-AS1, TPD52L1, HEY2-AS1, ARHGAP18, AKAP7, LINC01013, SLC35D3, PERP, LOC102723690, HIVEP2, PLAGL1, STX11, UTRN, AL024474.2, GRM1, AL445123.1,
ENSG00000227660, LOC124901426, GINM1, NUP43, LRP11-AS1, RAET1G, ULBP2, RAET1K, ENSG00000213091, AL355497.2, IYD, AL355297.2, MIR4466, SYTL3, TAGAP, ENSG00000288845, MAP3K4-AS1, AL031121.3, Z97205.2, ENSG00000112541, LINC00602, RPS6KA2, ENSG00000249141, CCR6, LINC01558,
AFDN, FRMD1, MAD1L1, LFNG, TTYH3, ENSG00000290091, MIR589, GRID2IP, C1GALT1, GLCCI1, NXPH1, VWDE, CRPPA, BZW2, AC073333.1, AGR2, PRPS1L1, POLR1F, ITGB8, RPL23P8, LINC01162, SNHG26, ENSG00000289109, FAM221A, AC006026.3,
CYCS, NFE2L3, SKAP2, HOXA10, HOXA10-HOXA9, JAZF1, ENSG00000234336, MTURN, ENSG00000281039, ENSG00000228015, TRGV7, BLVRA, URGCP, URGCP-MRPS24, LINC00957, ENSG00000285596, ENSG00000290758, TMED4, AC004938.2, ZMIZ2, LINC03211, ZPBP, ENSG00000287521, GRB10, NIPSNAP2,
LOC650226, LOC101928401, ENSG00000227910, ENSG00000287588, ZNF727, ENSG00000285544, ENSG00000282381, TPST1, KCTD7, ENSG00000284461, ENSG00000289177, GTF2IRD1P1, CALN1, SBDSP1, BAZ1B, BUD23, DNAJC30, EIF4H, GSAP, ENSG00000273341, APTR, AC003988.1, AC002456.1, CASD1, SGCE,
PON2, BAIAP2L1, TRRAP, SMURF1, COPS6, TAF6, CNPY4, GAL3ST4, CASTOR3P, TFR2, SLC12A9, SLC12A9-AS1, AC254629.1, AP1S1, MOGAT3, SH2B2, ORAI2, NFE4, NAMPT, NAMPT-AS1, CCDC71L, LINC02577, PIK3CG, HBP1, DUS4L,
COG5, DUS4L-BCAP29, DLD, LOC128031837, ENSG00000288640, SMIM30, ENSG00000289630, CAPZA2, ENSG00000235945, ENSG00000287829, FAM3C, RPS2P31, ARF5, FLNC, TSPAN33, SMKR1, NRF1, AC078846.1, LOC105375501, ENSG00000290319, UBE2H, ENSG00000244036, KLHDC10, AKR1B10, AC083862.2,
CNOT4, RPL18P5, ENSG00000234352, CREB3L2, LOC124900246, ZC3HAV1L, TBXAS1, ENSG00000241661, RAB19, ADCK2, TMEM178B, TRBV7-4, EPHB6, CASP2, ENSG00000231840, FAM131B, MIR6892, RNY3, ENSG00000239719, ZNF746, ATP6V0E2, ATP6V0E2-AS1, REPIN1, GIMAP5, ABCF2,
ABCF2-H2BK1, SMARCD3, MIR3907, ACTR3B, ENSG00000289146, UBE3C, LOC105375610, ESYT2, ENSG00000291048, ENSG00000248538, NEIL2, C8orf48, ZDHHC2, VPS37A, CNOT7, FGL1, CSGALNACT1, DOK2, DMTN, NUDT18, PIWIL2, PPP3CC, SORBS3, EGR3, ADAM28,
ENSG00000287185, KCTD9, CDCA2, PPP2R2A, PNMA2, CHRNA2, AC021678.2, DUSP4, ENSG00000285601, MIR3148, SARAF, AC044849.1, AC068672.1, ENSG00000253569, LOC124906685, RAB11FIP1, AP006545.3, DDHD2, AC084024.4, PLPP5, ANK1, ENSG00000289603, AC103843.1, MIR4469, ENSG00000276685,
CEBPD, ENSG00000289275, AC044893.2, ENSG00000206144, XKR4, CHCHD7, PLAG1, SDCBP, CA8, ASPH, MIR4470, SGK3, TRAM1, LACTB2-AS1, EYA1, HEY1, LINC01607, LOC124901966, MRPS28, TPD52, ZBTB10, AC009812.1, LOC105375924, ZFAND1, DCAF4L2,
ESRP1, NDUFAF6, CCNE2, GDF6, MTERF3, PTDSS1, STK3, OSR2, COX6C, AC105328.1, SPAG1, ENSG00000253666, ZNF706, UBR5, TMEM74, ENSG00000253434, AC016405.2, TBC1D31, SACK1A, TMEM65, LINC02964, LRATD2, ENSG00000253438, PCAT2, MIR1204,
MIR1205, LOC124902027, LOC124902026, EFR3A, DNAAF11, TMEM71, KHDRBS3, LINC01300, AC108002.1, MROH6, ENSG00000254812, GRINA, MIR6847, HSF1, BOP1, AC084125.1, KIFC2, AC084125.3, ENSG00000290885, ENSG00000255530, DOCK8, AL137071.1, ERMP1, GLDC, MAHAC,
LURAP1L-AS1, MPDZ, AL162386.2, LINC01235, SNAPC3, PSIP1, BNC2, C9orf72, RIGI, B4GALT1, B4GALT1-AS1, AQP7, LOC105376020, AQP3, SPMIP6, RPP25L, GALT, ENSG00000258728, FANCG, UNC13B, TESK1, SIT1, CCDC107, RMRP, TPM2,
ENSG00000233111, ENSG00000180071, ENSG00000204860, ENSG00000236816, FRG1JP, ENSG00000289159, ZFAND5, ENSG00000288865, TMC1, CARNMT1, AL353752.2, DAPK1, CTSL, NXNL2, ROR2, FGD3, MIR548AU, PTPDC1, FBP1, ZNF367, AL133477.2, AL589843.1, HEMGN, NANS, CORO2A,
NR4A3, LINC03094, SVEP1, ENSG00000285115, HDHD3, RGS3, AL138895.1, TRIM32, ASTN2, MEGF9, CUTALP, RC3H2, STRBP, LHX2, LMX1B, LMX1B-DT, STXBP1, ENG, ST6GALNAC6, ST6GALNAC6-1, ENSG00000234771, MIR199B, GOLGA2, SWI5, SLC27A4,
CERCAM, SET, ENDOG, NUP188, DOLK, MIGA2, CRAT, LOC105376292, UBE2V1P4, EXOSC2, FIBCD1, AIF1L, PRRT1B, BARHL1, RALGDS, ADAMTS13, SLC2A6, BRD3, ENSG00000273249, WDR5, CAMSAP1, ENSG00000238058, LINC02846, INPP5E, LCN8,
RABL6, ABCA2, ENSG00000279073, ENTPD2, UAP1L1, SSNA1, ANAPC2, PNPLA7, MRPL41, ARRDC1-AS1, ENSG00000233998, CD99P1, MIR6089, LINC03112, CD99, PRPS2, MAGEB17, ENSG00000238178, PRDX4, ACOT9, MAGEB6, MAGEB10, AF241728.1, ENSG00000289570, MKRN4P,
ENSG00000237206, AL023574.1, ENSG00000231566, ARAF, ENSG00000289890, GLOD5, PIM2, GRIPAP1, CCDC120, USP51, ENSG00000288739, HEPH, EDA2R, NALF2, DLG3, FOXO4, GJB1, ZMYM3, CITED1, FTX, PBDC1, TAF9B, ITM2A, SH3BGRL, HMGN5,
CLDN2, AMOT, DANT2, IL13RA1, GLUD2, SMARCA1, OCRL, LOC105373334, ZNF280C, ENSG00000228450, STK26, SMIM10, CT55, SAGE1, CT45A10, LDOC1, SPANXA2-OT1, FMR1NB, PASD1, ZFP92, TREX2, HAUS7, MECP2, LAGE3, GAB3,
VBP1, PRKY, TMSB4Y, ENSG00000290853, KDM5D, KDM5D-DT, ENSG00000291215, AL645608.4, LINC02593, KLHL17, ISG15, AL645608.1, AL645608.8, RNF223, MIR200A, MIR200B, TTLL10, AL162741.1, SCNN1D, MXRA8, RN7SL657P, LINC01770, VWA1, FNDC10, ENSG00000286989,
SLC35E2B, GNB1-DT, PRKCZ, PRKCZ-DT, PRXL2B, MEGF6, ENSG00000227589, SMIM1, LINC01777, ENSG00000285629, RNU1-8P, UTS2, ENSG00000238290, EIF2S3P1, ENSG00000232208, ENSG00000290109, SLC2A5, GPR157, CLSTN1, AL357140.4, RNU6-37P, PGD, TARDBP, FBXO6, AGTRAP,
ENSG00000276470, ENSG00000278852, PLOD1, AL031293.1, TMEM51, TMEM51-AS1, AL121992.2, ENSG00000224459, HSPB7, CLCNKB, FBXO42, ENSG00000186301, LOC107985101, LOC105376805, CROCC, ATP13A2, LINC01654, ENSG00000280222, KLHDC7A, ALDH4A1, IFFO2, AL137127.1, ENSG00000240490, HTR6, RNF186,
PLA2G2A, PLA2G2F, LOC124903871, ECE1-AS1, ALPL, LINC02596, LDLRAD2, ENSG00000285794, WNT4, ENSG00000285873, ID3, ENSG00000289835, CNR2, SRSF10, RCAN3AS, RPL26P8, AL445648.1, CLIC4, RUNX3, ENSG00000261349, ENSG00000259984, AL020996.3, AUNIP, AL033528.2, ENSG00000223624,
STMN1, MIR3917, LOC124900433, TRIM63, PDIK1L, CEP85, ZNF683, LOC124904769, ZDHHC18, NPM1P39, SYTL1, ENSG00000231207, GPR3, LOC105376892, IFI6, FAM76A, AL020997.5, ENSG00000230833, ENSG00000231344, SMPDL3B, ENSG00000289576, DNAJC8, SNORA73A, AL009181.1, EPB41,
ENSG00000225011, ENSG00000231251, LAPTM5, LINC01778, SDC3, PUM1, SNRNP40, ZCCHC17, FABP3, EEF1A1P46, LDC1P, TINAGL1, COL16A1, SPOCD1, AL136115.2, AL136115.1, DCDC2B, MARCKSL1, ENSG00000254553, ZBTB8B, AC114489.1, NHSL3, FNDC5, TRIM62, GPR199P,
ZMYM6, ENSG00000271741, ZMYM1, TFAP2E-AS1, PSMB2, AL139286.2, AL591845.1, OSCP1, MRPS15, AL596257.1, AL353604.1, DNALI1, ENSG00000237749, EPHA10, ENSG00000230955, FHL3, POU3F1, MIR3659HG, ENSG00000238063, RNA5SP44, MACF1, AL442071.2, ENSG00000217897, BMP8A, LINC02811,
MYCL, MFSD2A, RLF, RNU6-1237P, EXO5, ENSG00000238287, GTF2F2P2, ENSG00000287743, KCNQ4, CTPS1, SLFNL1-AS1, SCMH1-DT, ENSG00000204060, HIVEP3, SLC2A1, SLC2A1-DT, AC099795.1, CFAP144, TMEM125, HYI, HYI-AS1, ST3GAL3, ENSG00000236200, B4GALT2, RNU5F-1,
SNORD46, EIF2B3, UROD, HECTD3, PPIAP36, PRDX1, GPBP1L1, MAST2, PIK3R3, FAAH, TMEM275, ATPAF1, CYP4A44P, ENSG00000290081, ENSG00000291246, ENSG00000290102, LINC01562, RNF11, TTC39A-AS1, EPS15, AL050343.2, RAB3B, TUT4, AL591167.1, ENSG00000230953,
ENSG00000264834, CDCP2, AC096536.3, AL603840.1, LINC01753, ENSG00000260971, PRKAA2, AL390243.1, AL445193.2, ENSG00000283445, AL136985.2, AL136985.1, AL592431.1, FGGY, HSD52, HOOK1, PATJ, ENSG00000271200, MIR3116-1, DOCK7-DT, FOXD3, FOXD3-AS1, PGM1, ROR1, RPL19P3,
ENSG00000234784, AK4, IL23R, GNG12, DIRAS3, AL035412.1, AL353771.1, CTH, MIR186, AC099786.3, AC092813.2, RNA5SP20, NEXN, NEXN-AS1, FUBP1, DNAJB4, AC103591.3, PTGFR, IFI44, ADGRL2, ENSG00000229486, AC104454.2, LOC124904808, DNASE2B, ENSG00000289881,
MCOLN3, MIR4423, ODF2L, ENSG00000267561, LOC100421468, LOC100421465, GBP3, GBP1, AC099063.1, CAPNS1P1, RN7SKP272, SNORD3G, BRDT, EPHX4, LPCAT2BP, RPAP2, GLMN, EVI5, ENSG00000289544, RN7SKP123, ENSG00000224093, CHCHD2P5, RPL21P26, SLC44A3-AS1, SLC44A3,
TLCD4, TLCD4-RWDD3, ENSG00000230434, PTBP2, DPYD, MIR137HG, MIR137, MIR2682, PLPPR5, PALMD, RNU4-75P, ENSG00000231996, RPL23AP90, AL445928.2, AL589990.1, AC093157.2, RNU6-352P, LOC401957, ENSG00000237897, AL355306.2, ENSG00000270342, MIR7852, VAV3, VAV3-AS1, ENSG00000226822,
HENMT1, AL160171.1, GPSM2, CFAP276, ELAPOR1, SYPL2, AMIGO1, GSTM1, GSTM3, AHCYL1, SLC16A4, CHI3L2, DENND2D, CHIAP2, ENSG00000227179, RAP1A, LINC01750, MIR4256, WNT2B, MOV10, RHOC, MAGI3, OLFML3, AL591742.2, SYT6,
LOC100421116, CSDE1, ENSG00000233730, LOC112268234, MAB21L3, AL390066.1, MIR548AC, CD2, RNA5SP55, CD101, TRIM45, LOC105378933, AL139420.2, HSD3B1, REG4, ADAM30, LOC124904631, AC239800.2, NBPF15, RNVU1-26, NBPF20, RNVU1-31, NUDT17, ITGA10, LIX1L,
AC243547.2, BCL9, ACP6, RNVU1-7, ENSG00000235988, RNVU1-1, ENSG00000280649, NBPF9, ENSG00000274265, ENSG00000289614, H2BC19P, H2AC18, ENSG00000290791, H2BC20P, ENSG00000290792, H2BC21, SV2A, FALEC, RN7SL600P, HORMAD1, CTSS, RPS27AP6, CTXND2, ANXA9, C1orf56

Transcription factor: GABPA (GA binding protein transcription factor subunit alpha)
